mitotic G2 cell size control checkpoint signaling
Schizosaccharomyces pombe, Gene Ontology annotations

A signal transduction process that contributes to a cell size control checkpoint prior to the G2/M transition of mitosis.

Identifier: GO:0031569
Synonyms: G2 cell size control checkpoint; G2/M transition size control checkpoint; mitotic cell cycle G2/M transition size control checkpoint
Parent terms: is a negative regulation of G2/M transition of mitotic cell cycle; is a mitotic cell size control checkpoint signaling
Aspect: biological process
Evidence codes: EXP inferred from experiment; IGI genetic interaction; IMP mutant phenotype; NAS non-traceable author statement

Genes annotated directly (6):
- arf6 (ADP-ribosylation factor-like protein Arf6): involved in, NAS PMID:34958661
- cdc25 (protein tyrosine phosphatase Cdc25): involved in, IMP PMID:28479325
- pom1 (DYRK family cell polarity protein kinase Pom1): involved in, IMP PMID:19474789; IGI with cdr2 PMID:24316795; EXP PMID:29514920
- cdr1 (serine/threonine protein kinase (NIM1 family) Cdr1/Nim1): involved in, NAS PMID:34958661
- cdr2 (serine/threonine protein kinase Cdr2): involved in, IMP PMID:19474789; EXP PMID:29514920; NAS PMID:34958661; EXP PMID:36574843
- wee1 (protein kinase Wee1): involved in, EXP PMID:29514920; NAS PMID:34958661; IMP PMID:872890

Complexes and other annotated entities (1):
- Cdr2 medial cortical node complex: involved in, NAS PMID:34958661
